Gene list: TGFBR1
Organism: Homo sapiens
Source: Harmonizome dataset Hub Proteins Protein-Protein Interactions
Set type: hub protein
Association: protein-hub protein associations from aggregated protein-protein interaction data
Measurement: association by data aggregation
transforming growth factor, beta receptor 1. The protein encoded by this gene forms a heteromeric complex with type II TGF-beta receptors when bound to TGF-beta, transducing the TGF-beta signal from the cell surface to the cytoplasm. The encoded protein is a serine/threonine protein kinase. Mutations in this gene have been associated with Loeys-Dietz aortic aneurysm syndrome (LDAS). Multiple transcript variants encoding different isoforms have been found for this gene. [provided by RefSeq, Aug 2008] (NCBI Entrez Gene Database, 7046)
Link: http://www.ncbi.nlm.nih.gov/gene/7046

Genes (205):
ACVR1, ACVRL1, AMHR2, ANAPC5, AP2B1, ARHGAP15, ARHGAP31, ARHGEF6, ARL13B, ARL4D, ARL5A, ARL8B, ASH2L, ATG16L1, AURKB, AXIN1, BCR, BMPR1B, BMPR2, BTBD2, CAV1, CD44, CDC20, CDC42EP4, CDK14,
CDK17, CDK4, CDK6, CDKL1, CHN1, CHN2, CHUK, CLU, CSNK1A1, CSNK1D, CSNK2A2, CTNNB1, CUL5, DAB2, DACT2, DAPK2, DAXX, DCAF12, DCAF6, DUSP10, DUSP13B, DUSP6, EEF1A1, EFNA1, EIF2AK1,
EIF2AK4, ENC1, ENG, FANCL, FBXL12, FBXO24, FBXO3, FBXO34, FBXO44, FBXW5, FKBP1A, FKBP1B, FNTA, GIT2, GNA13, GNB2, GNB3, HSP90AA1, IFNGR1, IKBKB, ILKAP, IRF7, ITK, KATNB1, KCNK18,
KLHL1, KLHL35, LIMS1, MAP2K3, MAP3K20, MAP3K7, MAPK14, MKNK2, MYO3A, MYOC, NAA20, NAT8, NEK6, NEK8, NKIRAS1, NOXO1, NUAK2, NUP37, OCLN, OSR1, OXSR1, PAK1, PARD6A, PIK3R1, PIK3R2,
PLEK, PLEKHB1, PLEKHJ1, PLK4, PML, POLR2J2, POMK, PPP1CA, PPP2R2A, PPP2R2B, PPP3CC, PPP6C, PREB, PREX2, PRPF4, RAB13, RAB25, RAB33B, RAB34, RAB38, RAB3B, RAB6B, RALGPS2, RAN, RAP2A,
RASD2, RASL12, RGS19, RHEBL1, RHOA, RHOBTB1, RHOD, RHOG, RHOH, RHOJ, RHPN2, RNF130, RNF138, RNF146, RNF5, RPAP3, RPS27A, RRH, RTKN, SAMD8, SAT2, SCRIB, SETD2, SKAP2, SKIC8,
SMAD1, SMAD2, SMAD3, SMAD4, SMAD6, SMAD7, SMURF1, SMURF2, SNTG1, SNX6, SOCS6, SQSTM1, STAT1, STK35, STRAP, STUB1, STX8, STYXL1, TAB1, TGFB1, TGFB2, TGFB3, TGFBR1, TGFBR2, TGFBR3,
TGFBRAP1, TNNT1, TRAF6, TRAP1, TSSK1B, TSSK3, TSSK4, TTC1, TTC27, TTPAL, UBA52, UBB, UBC, UBD, UBE2E3, UBE2Z, UBXN1, UHMK1, USP21, USP45, VEPH1, WDR13, WDR33, WSB1, WWOX,
WWP2, XIAP, YWHAZ, ZFYVE16, ZFYVE9
